microRNA set: MIR3932
Species: Arabidopsis thaliana
Database: miEAA, miRBase Family precursor

microRNAs (2):
- ath-MIR3932a
- ath-MIR3932b
